# tep1

Organism: Homo sapiens
Source: Harmonizome dataset GeneRIF Biological Term Annotations
Set type: biological term
Association: gene-biological term associations from literature-supported statements describing functions of genes
Measurement: association by literature curation

telomerase-associated protein 1. This gene product is a component of the ribonucleoprotein complex responsible for telomerase activity which catalyzes the addition of new telomeres on the chromosome ends. The telomerase-associated proteins are conserved from ciliates to humans. [provided by RefSeq, Jul 2008] (NCBI Entrez Gene Database, 7011)

Genes (10):
TERC PTGES3 DKC1 TOP2A HSP90AA1 BLM MVP TEP1 PARP4 TERT
